# heparan sulfate proteoglycan biosynthetic process

Organism: Xenopus laevis
Source: Gene Ontology annotations
Aspect: biological process
Evidence codes: IEA electronic annotation; ISS sequence or structural similarity

The chemical reactions and pathways resulting in the formation of heparan sulfate proteoglycans, which consist of a core protein linked to a heparan sulfate glycosaminoglycan. The heparan sulfate chain is composed of the repeating disaccharide unit beta-(1,4)-N-acetyl-D-glucosamine-alpha-(1,4)-hexuronic acid, the former being either sulfated or deacetylated on its amino group as well as sulfated on one of its hydroxyl groups, and the latter being e a mixture of sulfated and nonsulfated D-glucuronic and L-iduronic acids. Heparan sulfate chains are covalently linked to serine/threonine residues (O-linked) of the core protein via a tetrasaccharide linker sequence (xylose-galactose-galactose-glucuronate).

Genes annotated directly (1):
- ndst1.S (N-deacetylase/N-sulfotransferase (heparan glucosaminyl) 1 S homeolog): acts upstream of or within, ISS; IEA

Genes annotated directly: acts upstream of or within, IEA (18):
- ext1.L (exostosin glycosyltransferase 1 L homeolog)
- ext1.S (exostosin glycosyltransferase 1 S homeolog)
- ext2.L (exostosin glycosyltransferase 2 L homeolog)
- ext2.S (exostosin glycosyltransferase 2 S homeolog)
- extl3.L (exostosin like glycosyltransferase 3 L homeolog)
- extl3.S (exostosin like glycosyltransferase 3 S homeolog)
- glce.L (glucuronic acid epimerase L homeolog)
- glce.S (glucuronic acid epimerase S homeolog)
- hs3st1.L (heparan sulfate-glucosamine 3-sulfotransferase 1 L homeolog)
- hs3st1.S (heparan sulfate-glucosamine 3-sulfotransferase 1 S homeolog)
- hs3st1l.L (heparan sulfate-glucosamine 3-sulfotransferase 1 like L homeolog)
- hs3st1l.S (heparan sulfate-glucosamine 3-sulfotransferase 1 like S homeolog)
- ndst1.L (N-deacetylase/N-sulfotransferase (heparan glucosaminyl) 1 L homeolog)
- ndst2.L (N-deacetylase/N-sulfotransferase (heparan glucosaminyl) 2 L homeolog)
- ndst4.S (N-deacetylase/N-sulfotransferase (heparan glucosaminyl) 4 S homeolog)
- xylt1.L (xylosyltransferase I L homeolog)
- xylt1.S (xylosyltransferase I S homeolog)
- xylt2.L (xylosyltransferase II L homeolog)

Identifier: GO:0015012
Synonyms: heparan sulfate proteoglycan anabolism; heparan sulfate proteoglycan biosynthesis; heparan sulfate proteoglycan formation; heparan sulfate proteoglycan synthesis; heparan sulphate proteoglycan biosynthesis; heparan sulphate proteoglycan biosynthetic process
Parent terms: is a proteoglycan biosynthetic process; is a heparan sulfate proteoglycan metabolic process; is a protein O-linked glycosylation via xylose
